# TBK1 PROTAC 3i

Organism: Homo sapiens
Source: Probes & Drugs

Targets (6):
- HIF1A (hypoxia inducible factor 1 subunit alpha): biochemical pActivity 5.31
- IKBKE (inhibitor of nuclear factor kappa B kinase subunit epsilon): biochemical pActivity 7.61
- ELOB (elongin B): biochemical pActivity 5.31
- TBK1 (TANK binding kinase 1): degrader, inhibitor; biochemical pActivity 8.89; cellular pActivity 7.12
- VHL (von Hippel-Lindau tumor suppressor): biochemical pActivity 5.31
- ELOC (elongin C): biochemical pActivity 5.31
